acireductone dioxygenase [iron(II)-requiring] activity
Aspergillus nidulans FGSC A4, Gene Ontology annotations

Catalysis of the reaction: 1,2-dihydroxy-5-(methylthio)pent-1-en-3-one + O2 = 4-methylthio-2-oxobutanoate + formate + H+.

Identifier: GO:0010309
Synonyms: 1,2-dihydroxy-3-keto-5-methylthiopentene dioxygenase activity; acireductone dioxygenase (Fe2+-requiring) activity
Parent terms: is a oxidoreductase activity, acting on single donors with incorporation of molecular oxygen, incorporation of two atoms of oxygen
Aspect: molecular function
Evidence codes: IBA biological aspect of ancestor; IEA electronic annotation

Genes annotated directly (1):
- adi1: enables, IBA; IEA
